Organism: Homo sapiens
Source: Harmonizome dataset GDSC Cell Line Gene Expression Profiles
Set type: cell line
Association: gene-cell line associations by differential expression of gene across cell lines
Measurement: gene expression by microarray

High expression (873):
H2AC14, STX17, CDK13, RBM17, EPM2A, SRSF2, NOL9, RPL28, RPL31, MYBPC3, IGHG1, RPS20, SLC2A5, LRIT1, ACRV1, HNRNPK, RPL15, WAPL, RPS10, USP19, BFSP2, TACR3, USP34, CNTN2, TNRC6B,
RPS5, PDCD1, RPL12, EIF3I, GIPR, MYH7, RPL29, NSD1, PEX5, CNKSR2, CRHR2, UBA52, RPL27, TRIM46, RNF126P1, GJD2, PRG3, RPL14, EDDM3B, RBMY2FP, CYP2D6, SYNE2, SLC5A5, TLL1, KCTD7,
CCDC71, GGA2, LTB, PABPC1, RPL7A, BACH2, FLJ21369, PTPRCAP, HLA-DOB, TMCC2, FAM117A, USP53, IKBKE, TRHR, CDH9, RPL3, HHLA1, AICDA, RPS13, CCDC69, RPL18, IL5RA, TSC1, IGHM, ORAI2,
RPS27, CNOT9, FMO1, USF2, RPS19, STAP1, ACADM, IL4R, SHBG, PABPC3, CETN1, SLC22A6, NPM1, PDPR, RPS9, IGKC, UTY, IL4, ALDOB, RPS11, RPS7, TAS2R3, KIF3A, RPL9, POLR2J2,
HMGN1, TAF13, CELF1, ARMC6, TOP1, MAG, RPL5, AVP, PCDHA10, CELA3A, LATS1, FZR1, FAM106A, OCLM, CRYGC, PRKACG, RPS3, RPL13A, NEU2, EPPIN, RNF122, HAS1, FANCA, CHRNA6, RBM6,
MTMR8, RPS17, RPS2, RPS16, NACC1, RPS6, RPS27A, RPL23A, TNP2, RPL17, HOXA3, RPLP2, LDHAL6B, MARCHF1, PPIA, RPS8, RPS18, SLC13A2, RPS14, RPS15A, MACO1, HLA-DOA, SIRAL2, TAS2R4, OR2J2,
RPL13, TMLHE, RPS29, RPS25, RELB, MED12, REL, GRK2, MT4, ZDHHC14, IFNA14, RPS23, KCNH4, IL22, KLF13, RPL32, INHBC, ANKRD26, INVS, KCNJ5, POLH, SIT1, RAI1, BTBD9, ADAM20,
TPT1, HUWE1, ADIPOQ, SLC49A3, CHD8, NPHS1, LRRK1, RPLP0, MAP2K7, RPL38, GNG7, RPL41, RPL37, SLC6A16, PRDM14, RPL19, TGM4, PCDHGB6, RPS3A, FBRS, MRPL44, IL1RAPL2, KCNV2, PRY, RPL8,
CRHR1, RPL39, PRPS1L1, RPL7, STMN3, FAU, FHL5, OR52A1, KLRD1, STAB1, MYL2, GH1, SETD1A, PRO2964, ARL15, TRANK1, RGR, MCF2L2, MTHFR, ERICH1, PRAMEF10, TERF2, PRM1, ATP5MG, LGI2,
A4GALT, ATG10, DNAH3, RPS24, TARDBP, BANK1, TAOK1, UBE2NL, TTLL3, NEIL1, SLC25A5, ARHGEF18, CDK3, RHOBTB2, GYPB, KLF8, CPNE6, BMP7, OR7A10, GRPR, ZNF41, RPS12, DDX54, TBCA, LILRP2,
SLC22A11, EWSR1, TAS2R1, CD37, CD180, PRP4K, RRH, RAPSN, EDA2R, LIMD2, KSR1, RPL37A, H2AC13, NPY6RP, CXCR5, ISG20, DRD2, STAT6, EEIG1, RPL35, RPL36AL, ABI1, SLC7A6, SLC12A1, HTR4,
MAS1, ABCB4, UCP2, KCNK7, ZBTB14, LAMB4, BCL7A, KIR2DL5A, FGD2, DNAI7, CSN2, RPL30, CACNG5, HTR3A, RPL23, QPCTL, RAB11B, GRM4, GSK3A, RAPGEF2, EEF1A1, OAZ1, CD38, FUT9, KIAA0894,
MS4A1, CD79B, EIF3H, RPS4X, OGG1, CRYBB2, AQP7, UBE2J1, SNTG2, LOC390998, MYO9A, TPCN1, ZBTB48, FMO4, HCRTR2, HCRT, MYO15A, PCDHGA11, PCBP2, SOX1, AKT2, RPL24, CD27, GML, NPFF,
FRMD1, DELE1, ANKRD40, CYP17A1, RNF19B, BLK, GATA1, MIP, PGGT1B, UBFD1, RPIA, SPO11, PPP1R16B, CDADC1, USP6NL, VAMP1, EZR, TBX6, HAO2, RPLP1, FAM13C, FBXO22, SBF1, SPIB, GP2,
VNN2, CARTPT, HSD17B7, PCDHGA10, OPRPN, RABGAP1L, LRCH1, GRM2, PRSS50, NOX5, RASGRP3, CSK, BTG2, CD53, IL12RB1, PSD4, RPS15, NFATC4, NAP1L1, TSSK2, RPL11, MYH6, REXO4, MMP25, CCKAR,
FCHSD2, HBZ, GLYAT, FBXO40, LILRA5, SRSF7, PCDHA6, ETS1, MMP20, GHRH, SEC14L1, PRDM11, GNRH2, KCMF1, CA6, SIGLEC1, POU2F2, CD79A, TONSL, SNX15, INSR, AVPR2, SLC17A2, MGC4859, PKNOX1,
H2BC17, BCL2L11, ZCWPW1, SP4, IFNA17, TRDN, NACA2, DOC2B, IL17A, SLC19A3, ADAM21, BCAN, ACOXL, AIM2, MATR3, GDAP2, ALDH5A1, RPS21, ADAMTS12, COQ8B, ZNF174, RNF123, LSM14A, PDCD4, WDR77,
DCK, PTK2B, CYSLTR1, DHX34, HBBP1, ZBP1, KDM8, PCDHGA3, ATP2B3, NPHS2, ST6GAL1, PCDH12, SP140, LENEP, AKR1D1, FOXO1, PVRIG, EIF1, PLA2G2F, KLK3, HRK, PNOC, SIRT3, TBC1D1, KIR2DS1,
RPL22, DAZAP1, FBXO41, VPREB3, ASB13, FCRL2, CD34, ALOX5, CYBB, ONECUT1, ST6GALNAC4, FCGR3B, EIF3L, ICOSLG, BTBD7, OR3A3, CSH1, HRG, RBM38, KRT37, MIF, NEK9, HNRNPA1, H2AC4, KIAA1654,
CRYBG2, UVRAG, B4GALT7, CD1C, IRGC, E2F5, GPR3, RASGRP2, H2AC15, CST5, CD19, RSPH6A, RHBDF2, GNGT2, MCUB, NCOA3, CDV3, TSPO2, NDOR1, DSCAM, PTGIR, WAS, ANKRD7, H4C7, DEPDC5,
SCN2B, CCL7, CLEC4E, CSH2, STXBP6, TAF1, ENPP3, PDE12, EFR3B, ERH, BMP8B, GNAT1, LAPTM5, PLA2G1B, KCNE5, LIAS, DKKL1, PHF7, SSTR3, ELOA2, VPS53, CDK14, TRH, RPL36, KNL1,
CHRNA10, CCDC33, CCL21, PLEKHH3, HAO1, MYO1E, CD83, ZKSCAN4, GRM1, SLC28A1, AGBL2, GAPDH, GNAT2, OSBP2, CCR4, CYP3A43, CD52, ACTN3, ADORA2A, HDAC7, AANAT, IL5, PHF14, TTN, PHF8,
KNG1, FOXP1, HTR7, ACTR3, CHMP7, PPP6R1, CYP1A2, ATXN2L, E2F2, DES, PACS1, SH3TC1, CMTM8, EIF2AK3, SERPINI2, WASF3, PIN1P1, EEF2, SH2D3C, BCAS4, STK17B, MVD, KLHL29, OR11A1, CR2,
CASP5, IFT140, AMFR, CD72, ZNF81, ASB4, PODNL1, TBX5, CLASRP, RPL10, NCR3, MASP2, PAX7, HBB, SIPA1L3, AGO4, MYOC, CCR6, PYY, FOLR1, SEMG2, CSHL1, IL2, PTP4A2, FGF4,
SPINK2, SLC14A2, ZNF354A, TCL1A, MATN1, EXTL1, PTPN22, METTL16, KIR2DL3, OR2B2, ABR, CTRL, EHMT1, ZBTB18, ADRA1A, FAM120C, CAPZA1, SIGLEC9, HP, MYOZ1, FMO6P, ADGRD2, SHANK2, P2RY4, CCL18,
GNAI2, IRF8, IKZF3, CNTN5, SPPL2B, SGF29, GRIK1, KCNMB1, CCR9, POLR1D, SMR3B, CNR2, ADRB1, PTPN18, UIMC1, KIR3DL1, IFNA1, SOX30, HPX, HLA-DPA1, PABPN1, NPY4R, SMCP, DUS2, PDE6C,
GMIP, VSX1, ZNF767P, EPX, MYH1, KRT85, HSD17B6, HLA-DMB, DKK4, KCNN3, PTMA, NR2E3, RASAL1, PPP1R3A, PAGE4, SLAMF8, SUMO2, DENND4A, MBTD1, KLK1, CABP2, GPR18, TLE6, SLC4A5, HLA-DMA,
OR2W1, AGMAT, ZSCAN5A, CD74, DGKD, PHF24, ABCA11P, HIF3A, ELL3, SMG7-AS1, AGAP2, CHAT, DENND1C, SOX3, TICAM1, HLA-DQA1, CSF1R, HIBADH, HTR1A, TMEM131L, MEF2B, IGHV1-69, PSME2, BAZ2A, SPI1,
IL9R, ZNF592, GPR27, MYH11, MYBBP1A, DDX17, IGHD, KLF15, BCL6, LTK, TPSAB1, RPGR, EVI2B, GAD2, ELSPBP1, BLNK, AKR1C4, PIM2, FCMR, POU2AF1, SOCS1, RNF185, FCER1A, JCHAIN, HIC1,
SLC4A10, ZCCHC2, CNR1, NEUROD4, LGALS13, SPOCK3, DNAH2, MYOD1, ADGRE3, BTK, CLEC16A, TMA7, ACTG1, GFOD1, ZNF207, TSC22D4, PPP2R5C, NDST3, WASHC4, CLDN15, CX3CR1, FBXW4, SIX6, ANGEL1, DBI,
TRAF4, FOXI1, IRAG2, TCL6, LAX1, EMX1, ADCY10, CDKL5, EPB41, RHOH, RPL27A, ZNF675, DNAH17, TCL1B, PLCL2, KERA, FGR, SIRT6, RGS13, TCF3, CXCR4, TTTY1, KCNIP4, LRIG1, TMPRSS11D,
RPL4, PYHIN1, EEF1B2, VEZT, RRP9, CS, PRDM2, CTSS, PIK3R2, PICK1, MTDH, IGSF6, PPP3CC, CLDN18, PIK3CG, G3BP1, KLF12, DCLRE1C, SLC35E3, PRL, DRC3, PIM1, PCDHA5, IGLJ3, CYTH4,
FANCE, ODF1, GPATCH4, FCN3, CXCR6, PGC, BIK, VWF, SCAND2P, RNF8, TRIM44, LY9, PRELP, NPHP1, ZNF343, GPR50, RPL35A, RPL6, MPPE1, ZNF428, C1QBP, GABRA1, MYL4, DPH2, GVINP1,
AFF3, ATP13A1, DEPTOR, ZNF674, HHCM, TBX21, OSBPL10, NMRK2, HLA-DRB1, ATRX, ADAMTS13, SPATA1, GRN, PTENP1, LHPP, ZKSCAN3, ANGPT4, SMAD1, CILP, ZNF208, STAB2, NUDT3, IMP4, ACTB, NR6A1,
MYL10, OPHN1, PTGER1, EHD1, DCC, FXN, CD2, CLDN17, GPSM3, SYMPK, PLA2G6, FBXL8, IGLV2-14, SP110, CXCR3, MED31, PCDHGC3, P2RY14, PATZ1, ACAD10, ATP1A2, POLR3G, ATL2

Low expression (236):
KBTBD4, CDK2AP1, UBE2D1, CRTC3, WDR44, DPY19L4, ACAD8, COA3, PIGK, ESYT1, WSB2, SUB1, PTTG1IP, PPP2R2D, PGRMC1, TOR1AIP1, PALB2, KIF1B, AKTIP, SDCBP, XKR8, EXOC2, KIFBP, SLC38A2, RNF11,
UXS1, CSNK1G3, PEPD, YIPF6, G6PD, TP53BP2, ACP1, PGAP6, HEXB, SQSTM1, SYNJ1, VPS26A, ADNP2, KLHL23, TOR1A, CDYL, ABI2, ZBTB11, RUFY2, KATNIP, SH3YL1, VAMP3, KLHL28, MTMR2, RNPEP,
UFD1, GYG1, NDUFA6, MGAT4B, OSGIN2, DCTD, ARNT, ARL4A, RASSF7, CENPQ, NGRN, CHMP2A, APOOL, RDH11, BHLHE40, ACOX1, NECAP1, GIPC1, SERINC1, SDHC, GNPDA1, SLC25A10, LTBP3, PHGDH, SS18L1,
RNF2, JADE3, ADSS2, ADI1, GEM, RBM19, COQ6, ATP2C1, RAB22A, CNIH4, KLHL21, DAD1, KLC2, DNAJC17, SLC17A5, PSMC2, AGPS, GOLGA8A, CALCOCO2, RPAP1, TSPYL4, KIF13B, UAP1, TEX2, CNNM2,
CTSB, YES1, CAMSAP1, HMGN3, NFE2L2, SEPTIN8, NDFIP1, UNC50, DHX57, EXD2, CTDSPL, BSG, CD46, FBXO28, ATP5PD, INPP5A, ACTN1, ASTE1, CRNKL1, TRPC4AP, ENDOG, TFAP2A, CD63, ARMCX5, CORO1C,
ANAPC13, NEK3, CLDND1, LACTB2, ITGAV, PPA2, PEX11A, RNF114, CDKN1B, TRAPPC3, DCUN1D4, QSOX1, CSRP2, NAE1, HOMER1, SLC39A7, UBAC1, RMDN3, TAX1BP1, TFG, DPM1, HEBP2, HK1, PRPF38B, NINJ1,
FZD4, IRS2, SLC11A2, ACVR2A, ANXA2P2, GUSB, NR1H3, DDAH2, SMU1, DEPDC1, MCRS1, MOSPD2, ATOSB, SRP14, CCDC22, LAPTM4A, ZMYND11, PFDN1, ANKMY2, CDC42BPB, CDC23, SNX24, IFT74, KIF3C, PNMA1,
IQCE, KLHL27, CPD, SPRY2, EIF4EBP1, TERF1, GPKOW, FAH, DLG5, TSPO, ZNF205, DEAF1, SYNJ2BP, GPX4, UEVLD, TMBIM6, GUF1, PRR4, NADSYN1, GPHN, PPP1R7, ATF3, CD151, ASH2L, MGST3,
EPS8, SFXN3, TARS1, MAFF, PLXNA1, CHEK2, CBY1, PATJ, NEK4, CANT1, TAB1, DBP, DCLRE1A, EIF4A3, ITPRID2, BPNT2, NDUFC2, FAM89B, RALB, SKIC8, H2AC6, DRC4, OAT, LPGAT1, PCYOX1,
PTPRK, FN3KRP, AFG2B, RETSAT, TBC1D16, SLC25A24, NAA35, RHEB, CRBN, CTNNA1, PAM

Gene set: Daudi
A immortal human blood cell line cell that has the characteristics: Burkitt's lymphoma. Sensitive to lymphokine-activated killer cells but resistant to natural killer cells. Back up culture of ECA3011. (Cell Line Ontology, CLO_0050991)
